Set: response to tumor necrosis factor
Species: Homo sapiens
Database: Harmonizome dataset GO Biological Process Annotations
Description: Any process that results in a change in state or activity of a cell or an organism (in terms of movement, secretion, enzyme production, gene expression, etc.) as a result of a tumor necrosis factor stimulus. (Gene Ontology, GO_0034612)
Link: http://amigo.geneontology.org/amigo/term/GO:0034612
Set type: biological process
Association: gene-biological process associations from curated gene annotations
Measurement: association by literature curation

Genes (91):
ACOD1 ADAM10 ADAM9 ADAMTS12 ADAMTS13 ADAMTS7 ADIPOQ AFF3 ANKRD1 APOB ARHGEF2 ASS1 BAG4 BDNF BRCA1 CACTIN CALCA CAMP CASP3 CASP8 CCL2 CCL3 CCL5 CD14 CD58
CHI3L1 CHUK CIB1 COL1A1 CRHBP CRIPTO CXCL16 CXCL8 CYBA CYP11A1 DAB2IP DCSTAMP EDN1 ENDOG GATA3 GBA1 GCH1 GPD1 GPER1 GSS HAS2 HYAL1 HYAL2 HYAL3 ICAM1
IGBP1 IKBKB IL18BP IL6 INPP5K JAK2 KCNJ11 KLF2 LCN2 MAP2K7 MAP4K3 MAPK9 MBP NFE2L2 NKX3-1 NPNT NTRK2 NUB1 OCSTAMP PID1 PPARGC1A PTGS2 PYCARD RELA RIPK1
RPS6KB1 SELE SFRP1 SGMS1 SIRT1 SLC11A2 SMPD4 THBS1 TNFRSF11A TNFRSF21 TRIM32 UBD VCAM1 YBX3 YTHDC2 ZFAND6
